microRNA set: regulation of cellular process
Species: Homo sapiens
Database: miEAA, miRPathDB GO Biological process mature

microRNAs (234):
hsa-let-7a-5p, hsa-let-7b-3p, hsa-let-7c-5p, hsa-let-7f-1-3p, hsa-miR-1-3p, hsa-miR-101-3p, hsa-miR-103a-3p, hsa-miR-106a-5p, hsa-miR-106b-5p, hsa-miR-107, hsa-miR-10a-5p, hsa-miR-1178-5p, hsa-miR-1179, hsa-miR-1207-5p, hsa-miR-1229-3p, hsa-miR-124-3p, hsa-miR-1246, hsa-miR-125a-5p, hsa-miR-125b-1-3p, hsa-miR-125b-5p, hsa-miR-126-3p, hsa-miR-1277-5p, hsa-miR-128-1-5p, hsa-miR-128-3p, hsa-miR-129-1-3p,
hsa-miR-129-2-3p, hsa-miR-1296-5p, hsa-miR-130a-3p, hsa-miR-130b-3p, hsa-miR-133a-5p, hsa-miR-133b, hsa-miR-1343-5p, hsa-miR-135a-5p, hsa-miR-138-5p, hsa-miR-139-5p, hsa-miR-140-5p, hsa-miR-141-3p, hsa-miR-144-3p, hsa-miR-145-5p, hsa-miR-146a-5p, hsa-miR-148a-3p, hsa-miR-149-5p, hsa-miR-152-3p, hsa-miR-155-5p, hsa-miR-15a-5p, hsa-miR-15b-5p, hsa-miR-16-5p, hsa-miR-17-3p, hsa-miR-17-5p, hsa-miR-181a-5p,
hsa-miR-181b-5p, hsa-miR-181c-5p, hsa-miR-181d-5p, hsa-miR-182-5p, hsa-miR-184, hsa-miR-185-5p, hsa-miR-186-5p, hsa-miR-18a-5p, hsa-miR-190a-3p, hsa-miR-192-5p, hsa-miR-193b-3p, hsa-miR-194-5p, hsa-miR-195-5p, hsa-miR-196a-5p, hsa-miR-196b-3p, hsa-miR-196b-5p, hsa-miR-199a-5p, hsa-miR-199b-5p, hsa-miR-19a-3p, hsa-miR-19b-3p, hsa-miR-200a-3p, hsa-miR-200b-3p, hsa-miR-200c-3p, hsa-miR-202-3p, hsa-miR-203a-3p,
hsa-miR-203a-5p, hsa-miR-204-5p, hsa-miR-205-5p, hsa-miR-206, hsa-miR-20a-5p, hsa-miR-20b-5p, hsa-miR-21-5p, hsa-miR-210-3p, hsa-miR-211-5p, hsa-miR-2110, hsa-miR-212-3p, hsa-miR-214-3p, hsa-miR-215-5p, hsa-miR-218-5p, hsa-miR-22-3p, hsa-miR-221-3p, hsa-miR-222-3p, hsa-miR-223-3p, hsa-miR-224-5p, hsa-miR-23a-3p, hsa-miR-23b-3p, hsa-miR-2467-5p, hsa-miR-25-3p, hsa-miR-26a-5p, hsa-miR-27a-3p,
hsa-miR-27b-3p, hsa-miR-296-3p, hsa-miR-29a-3p, hsa-miR-29b-1-5p, hsa-miR-29b-3p, hsa-miR-29c-3p, hsa-miR-300, hsa-miR-301a-3p, hsa-miR-301a-5p, hsa-miR-301b-3p, hsa-miR-30a-3p, hsa-miR-30a-5p, hsa-miR-30b-5p, hsa-miR-30c-5p, hsa-miR-30d-5p, hsa-miR-30e-5p, hsa-miR-31-5p, hsa-miR-3148, hsa-miR-3150a-3p, hsa-miR-3175, hsa-miR-3191-5p, hsa-miR-32-5p, hsa-miR-3201, hsa-miR-324-3p, hsa-miR-329-5p,
hsa-miR-331-3p, hsa-miR-339-3p, hsa-miR-33a-5p, hsa-miR-342-3p, hsa-miR-34a-5p, hsa-miR-34b-5p, hsa-miR-34c-5p, hsa-miR-3609, hsa-miR-361-5p, hsa-miR-3619-3p, hsa-miR-363-3p, hsa-miR-3666, hsa-miR-3680-3p, hsa-miR-376a-3p, hsa-miR-376c-3p, hsa-miR-378a-3p, hsa-miR-381-3p, hsa-miR-410-3p, hsa-miR-421, hsa-miR-423-3p, hsa-miR-424-5p, hsa-miR-4254, hsa-miR-4262, hsa-miR-4278, hsa-miR-429,
hsa-miR-4295, hsa-miR-4302, hsa-miR-4428, hsa-miR-4448, hsa-miR-449a, hsa-miR-451a, hsa-miR-452-5p, hsa-miR-454-3p, hsa-miR-4666a-3p, hsa-miR-4678, hsa-miR-4712-5p, hsa-miR-4720-3p, hsa-miR-4763-3p, hsa-miR-4791, hsa-miR-4804-3p, hsa-miR-486-3p, hsa-miR-491-5p, hsa-miR-493-3p, hsa-miR-494-3p, hsa-miR-495-3p, hsa-miR-497-5p, hsa-miR-5003-5p, hsa-miR-5011-5p, hsa-miR-503-5p, hsa-miR-505-3p,
hsa-miR-519a-3p, hsa-miR-519b-3p, hsa-miR-519c-3p, hsa-miR-519d-3p, hsa-miR-548aa, hsa-miR-548ae-3p, hsa-miR-548ah-3p, hsa-miR-548ah-5p, hsa-miR-548aj-3p, hsa-miR-548am-3p, hsa-miR-548ap-3p, hsa-miR-548aq-3p, hsa-miR-548az-5p, hsa-miR-548j-3p, hsa-miR-548t-3p, hsa-miR-548t-5p, hsa-miR-548x-3p, hsa-miR-5587-3p, hsa-miR-5688, hsa-miR-5692a, hsa-miR-5701, hsa-miR-582-5p, hsa-miR-583, hsa-miR-6132, hsa-miR-615-3p,
hsa-miR-619-3p, hsa-miR-625-3p, hsa-miR-646, hsa-miR-656-3p, hsa-miR-663a, hsa-miR-6732-5p, hsa-miR-6763-5p, hsa-miR-6777-5p, hsa-miR-6789-5p, hsa-miR-6798-5p, hsa-miR-6805-5p, hsa-miR-6810-5p, hsa-miR-6825-5p, hsa-miR-6836-5p, hsa-miR-6838-5p, hsa-miR-6889-5p, hsa-miR-7-1-3p, hsa-miR-7159-5p, hsa-miR-744-5p, hsa-miR-770-5p, hsa-miR-877-3p, hsa-miR-877-5p, hsa-miR-9-5p, hsa-miR-92a-1-5p, hsa-miR-92a-2-5p,
hsa-miR-92a-3p, hsa-miR-92b-3p, hsa-miR-93-5p, hsa-miR-939-5p, hsa-miR-95-5p, hsa-miR-96-5p, hsa-miR-98-3p, hsa-miR-98-5p, hsa-miR-99a-5p
